Pathway: Egfr signaling pathway (EGFR-RTK)
Species: Drosophila melanogaster
Database: FlyBase signaling pathways
Identifier: FBgg0000958
Child terms with annotated genes: Negative regulators of egfr signaling pathway (EGFR-N) (38); Positive regulators of egfr signaling pathway (EGFR-P) (17); Egfr signaling pathway core components (EGFR-C) (25); Egfr ligand production (EGF-PRO) (6)

Negative regulators of egfr signaling pathway (EGFR-N) (38):
- Gug (Grunge)
- Fas2 (Fasciclin 2)
- mir-996 (mir-996 stem loop)
- AdamTS-B (ADAM metallopeptidase with thrombospondin type 1 motif B)
- Graf (GTPase regulator associated with FAK)
- Src42A (Src oncogene at 42A)
- mir-279 (mir-279 stem loop)
- Ptp10D (Protein tyrosine phosphatase 10D)
- rho-5 (rhomboid-5)
- Pi3K68D (Phosphatidylinositol 3-kinase 68D)
- edl (ETS-domain lacking)
- Vav (Vav guanine nucleotide exchange factor)
- Ptpmeg (Protein tyrosine phosphatase Meg)
- PVRAP (PVR adaptor protein)
- Egfrap (EGFR adaptor protein)
- Cbl (Cbl proto-oncogene)
- kek1 (kekkon 1)
- sl (small wing)
- Socs36E (Suppressor of cytokine signaling at 36E)
- fipi (factor of interpulse interval)
- sty (sprouty)
- tay (tay bridge)
- aos (argos)
- CG33543 (uncharacterized protein)
- mir-124 (mir-124 stem loop)
- RasGAP1 (Ras GTPase activating protein 1)
- mir-8 (mir-8 stem loop)
- Ptp4E (Protein tyrosine phosphatase 4E)
- Ptp61F (Protein tyrosine phosphatase 61F)
- Sulf1 (Sulfated)
- Pten (Phosphatase and tensin homolog)
- ed (echinoid)
- CanA1 (Calcineurin A1)
- tum (tumbleweed)
- Mkp3 (Mitogen-activated protein kinase phosphatase 3)
- RhoGAP5A (Rho GTPase activating protein at 5A)
- pum (pumilio)
- hppy (happyhour)

Positive regulators of egfr signaling pathway (EGFR-P) (17):
GEFmeso rau Vps4 RalGPS step mir-7 mir-998 Src64B mop Usp47 edl Ama Rala Src42A mir-ban Socs44A Rgl

Egfr signaling pathway core components (EGFR-C) (25):
aop ave cic cnk csw drk Dsor1 ebi Egfr grk gro Krn ksr phyl pnt Raf Ras85D rl Shc Sos spi ttk Vav vn Zpr1

Egfr ligand production (EGF-PRO) (6):
- ru (roughoid)
- S (Star)
- stet (stem cell tumor)
- rho (rhomboid)
- rho-4 (rhomboid-4)
- rasp (rasp)
